Gene list: Bladder-myofibroblast Cell
Species: Homo sapiens
Database: Enrichr library Tabula Sapiens
Set type: marker genes of a cell type
Resource: https://tabula-sapiens-portal.ds.czbiohub.org/

Genes (100):
- A2M (alpha-2-macroglobulin)
- ADAMTS1 (ADAM metallopeptidase with thrombospondin type 1 motif 1)
- B2M (beta-2-microglobulin)
- BTG2 (BTG anti-proliferation factor 2)
- C11orf96 (chromosome 11 open reading frame 96)
- CD63 (CD63 molecule)
- CEBPB (CCAAT enhancer binding protein beta)
- CEBPD (CCAAT enhancer binding protein delta)
- COL1A2 (collagen type I alpha 2 chain)
- COL3A1 (collagen type III alpha 1 chain)
- CRYAB (crystallin alpha B)
- DCN (decorin)
- EEF1A1 (eukaryotic translation elongation factor 1 alpha 1)
- EGR1 (early growth response 1)
- EIF1 (eukaryotic translation initiation factor 1)
- FBLN1 (fibulin 1)
- FOS (Fos proto-oncogene, AP-1 transcription factor subunit)
- FOSB (FosB proto-oncogene, AP-1 transcription factor subunit)
- FTH1 (ferritin heavy chain 1)
- FTL (ferritin light chain)
- H3-3B (H3.3 histone B)
- HSP90AA1 (heat shock protein 90 alpha family class A member 1)
- HSP90AB1 (heat shock protein 90 alpha family class B member 1)
- HSPA1A (heat shock protein family A (Hsp70) member 1A)
- HSPA5 (heat shock protein family A (Hsp70) member 5)
- IER3 (immediate early response 3)
- IFITM3 (interferon induced transmembrane protein 3)
- JUN (Jun proto-oncogene, AP-1 transcription factor subunit)
- JUND (JunD proto-oncogene, AP-1 transcription factor subunit)
- LGALS1 (galectin 1)
- LUM (lumican)
- MT-ATP6 (mitochondrially encoded ATP synthase 6)
- MT-CO1 (mitochondrially encoded cytochrome c oxidase I)
- MT-CO2 (mitochondrially encoded cytochrome c oxidase II)
- MT-CO3 (mitochondrially encoded cytochrome c oxidase III)
- MT-CYB (mitochondrially encoded cytochrome b)
- MT-ND1 (mitochondrially encoded NADH dehydrogenase 1)
- MT-ND2 (mitochondrially encoded NADH dehydrogenase 2)
- MT-ND3 (mitochondrially encoded NADH dehydrogenase 3)
- MT-ND4 (mitochondrially encoded NADH dehydrogenase 4)
- MT1X (metallothionein 1X)
- MT2A (metallothionein 2A)
- NFKBIA (NFKB inhibitor alpha)
- NFKBIZ (NFKB inhibitor zeta)
- PDGFRA (platelet derived growth factor receptor alpha)
- PNRC1 (proline rich nuclear receptor coactivator 1)
- PTMA (prothymosin alpha)
- RPL10A (ribosomal protein L10a)
- RPL11 (ribosomal protein L11)
- RPL12 (ribosomal protein L12)
- RPL13A (ribosomal protein L13a)
- RPL15 (ribosomal protein L15)
- RPL18 (ribosomal protein L18)
- RPL18A (ribosomal protein L18a)
- RPL19 (ribosomal protein L19)
- RPL21 (ribosomal protein L21)
- RPL28 (ribosomal protein L28)
- RPL29 (ribosomal protein L29)
- RPL3 (ribosomal protein L3)
- RPL30 (ribosomal protein L30)
- RPL32 (ribosomal protein L32)
- RPL34 (ribosomal protein L34)
- RPL35A (ribosomal protein L35a)
- RPL37 (ribosomal protein L37)
- RPL37A (ribosomal protein L37a)
- RPL41 (ribosomal protein L41)
- RPL5 (ribosomal protein L5)
- RPL7A (ribosomal protein L7a)
- RPL8 (ribosomal protein L8)
- RPL9 (ribosomal protein L9)
- RPLP1 (ribosomal protein lateral stalk subunit P1)
- RPLP2 (ribosomal protein lateral stalk subunit P2)
- RPS11 (ribosomal protein S11)
- RPS13 (ribosomal protein S13)
- RPS14 (ribosomal protein S14)
- RPS15 (ribosomal protein S15)
- RPS16 (ribosomal protein S16)
- RPS18 (ribosomal protein S18)
- RPS19 (ribosomal protein S19)
- RPS2 (ribosomal protein S2)
- RPS23 (ribosomal protein S23)
- RPS24 (ribosomal protein S24)
- RPS27 (ribosomal protein S27)
- RPS27A (ribosomal protein S27a)
- RPS3 (ribosomal protein S3)
- RPS3A (ribosomal protein S3A)
- RPS4X (ribosomal protein S4 X-linked)
- RPS6 (ribosomal protein S6)
- RPS7 (ribosomal protein S7)
- RPS8 (ribosomal protein S8)
- RPS9 (ribosomal protein S9)
- S100A6 (S100 calcium binding protein A6)
- SLPI (secretory leukocyte peptidase inhibitor)
- SOD2 (superoxide dismutase 2)
- TIMP1 (TIMP metallopeptidase inhibitor 1)
- TMSB4X (thymosin beta 4 X-linked)
- TPT1 (tumor protein, translationally-controlled 1)
- VIM (vimentin)
- ZFP36 (ZFP36 zinc finger CCCH-type)
- ZFP36L1 (ZFP36 like 1 zinc finger CCCH-type)
